# sulfur dioxygenase activity

Organism: Mus musculus
Source: Gene Ontology annotations
Aspect: molecular function
Evidence codes: IBA biological aspect of ancestor; IEA electronic annotation; ISO sequence orthology; ISS sequence or structural similarity

Catalysis of the reaction: S-sulfanylglutathione + O2 + H2O = sulfite + glutathione + 2 H+.

Genes annotated directly (1):
- Ethe1 (ethylmalonic encephalopathy 1): enables, IEA; ISS; IBA; ISO

Identifier: GO:0050313
Synonyms: sulphur dioxygenase activity
Parent terms: is a oxidoreductase activity, acting on single donors with incorporation of molecular oxygen, incorporation of two atoms of oxygen
